Organism: Homo sapiens
Source: Harmonizome dataset NURSA Protein-Protein Interactions
Set type: interacting protein
Association: protein-protein associations by co-occurrence of proteins in complexes recovered using IP-MS
Measurement: protein complex by immuno-precipitation followed by mass spectrometry

Genes (1):
- ROCK1 (Rho associated coiled-coil containing protein kinase 1)

Gene set: ECT2
epithelial cell transforming 2. The protein encoded by this gene is a guanine nucleotide exchange factor and transforming protein that is related to Rho-specific exchange factors and yeast cell cycle regulators. The expression of this gene is elevated with the onset of DNA synthesis and remains elevated during G2 and M phases. In situ hybridization analysis showed that expression is at a high level in cells undergoing mitosis in regenerating liver. Thus, this protein is expressed in a cell cycle-dependent manner during liver regeneration, and is thought to have an important role in the regulation of cytokinesis. Several transcript variants encoding two different isoforms have been found for this gene. [provided by RefSeq, Apr 2012] (NCBI Entrez Gene Database, 1894)
Link: http://www.ncbi.nlm.nih.gov/gene/1894
